Kinase: MAP3K2 (mitogen-activated protein kinase kinase kinase 2)
Organism: Homo sapiens
Source: KEA3, mentha library
Content: binding partners from mentha

Interacting proteins (40):
- MAP2K5 (mitogen-activated protein kinase kinase 5)
- STK38 (serine/threonine kinase 38)
- YWHAH (tyrosine 3-monooxygenase/tryptophan 5-monooxygenase activation protein eta)
- UBC (ubiquitin C)
- RAB3IP (RAB3A interacting protein)
- YWHAB (tyrosine 3-monooxygenase/tryptophan 5-monooxygenase activation protein beta)
- SMURF1 (SMAD specific E3 ubiquitin protein ligase 1)
- PKM (pyruvate kinase M1/2)
- AXIN2 (axin 2)
- NEDD4 (NEDD4 E3 ubiquitin protein ligase)
- MAPK8 (mitogen-activated protein kinase 8)
- YWHAZ (tyrosine 3-monooxygenase/tryptophan 5-monooxygenase activation protein zeta)
- SFN (stratifin)
- HSP90AB1 (heat shock protein 90 alpha family class B member 1)
- AXIN1 (axin 1)
- HSP90AA1 (heat shock protein 90 alpha family class A member 1)
- BTRC (beta-transducin repeat containing E3 ubiquitin protein ligase)
- NEDD4L (NEDD4 like E3 ubiquitin protein ligase)
- YWHAE (tyrosine 3-monooxygenase/tryptophan 5-monooxygenase activation protein epsilon)
- STAMBP (STAM binding protein)
- CTNNB1 (catenin beta 1)
- BIRC2 (baculoviral IAP repeat containing 2)
- STX3 (syntaxin 3)
- CBY1 (chibby 1, beta catenin antagonist)
- MAP3K2 (mitogen-activated protein kinase kinase kinase 2)
- MAP2K4 (mitogen-activated protein kinase kinase 4)
- GSK3B (glycogen synthase kinase 3 beta)
- STUB1 (STIP1 homology and U-box containing protein 1)
- IKBKG (inhibitor of nuclear factor kappa B kinase regulatory subunit gamma)
- PIBF1 (progesterone immunomodulatory binding factor 1)
- USP2 (ubiquitin specific peptidase 2)
- MAP2K7 (mitogen-activated protein kinase kinase 7)
- YWHAG (tyrosine 3-monooxygenase/tryptophan 5-monooxygenase activation protein gamma)
- MAPK7 (mitogen-activated protein kinase 7)
- YWHAQ (tyrosine 3-monooxygenase/tryptophan 5-monooxygenase activation protein theta)
- TRAF7 (TNF receptor associated factor 7)
- XIAP (X-linked inhibitor of apoptosis)
- MAP3K3 (mitogen-activated protein kinase kinase kinase 3)
- SH2D2A (SH2 domain containing 2A)
- MAP2K3 (mitogen-activated protein kinase kinase 3)
